PMC5629025-elife-27159-fig1-data1.xlsx-Direct AR Target genes-Common Down-Regulated Genes
Homo sapiens, Enrichr library Rummagene signatures

Study: PMC5629025
Set type: gene sets mined from supplementary tables of open-access papers
Resource: https://rummagene.com/

Labelled down (36):
- PAG1 (phosphoprotein membrane anchor with glycosphingolipid microdomains 1)
- ADD3 (adducin 3)
- MYLK (myosin light chain kinase)
- BCHE (butyrylcholinesterase)
- GOLIM4 (golgi integral membrane protein 4)
- TNS1 (tensin 1)
- TOX3 (TOX high mobility group box family member 3)
- RASSF8 (Ras association domain family member 8)
- MAP3K20 (mitogen-activated protein kinase kinase kinase 20)
- AK5 (adenylate kinase 5)
- CACHD1 (cache domain containing 1)
- DDC (dopa decarboxylase)
- STXBP6 (syntaxin binding protein 6)
- FOLH1 (folate hydrolase 1)
- UGT8 (UDP glycosyltransferase 8)
- SI (sucrase-isomaltase)
- GLI3 (GLI family zinc finger 3)
- TNFAIP2 (TNF alpha induced protein 2)
- POLR2M (RNA polymerase II subunit M)
- YPEL2 (yippee like 2)
- TMEM65 (transmembrane protein 65)
- TLE1 (TLE family member 1, transcriptional corepressor)
- MAP2K6 (mitogen-activated protein kinase kinase 6)
- GALNT3 (polypeptide N-acetylgalactosaminyltransferase 3)
- NAV3 (neuron navigator 3)
- ABCA1 (ATP binding cassette subfamily A member 1)
- TSPAN8 (tetraspanin 8)
- FOLH1B (folate hydrolase 1B (pseudogene))
- ZBTB7C (zinc finger and BTB domain containing 7C)
- PLD1 (phospholipase D1)
- GCLC (glutamate-cysteine ligase catalytic subunit)
- CTTNBP2 (cortactin binding protein 2)
- FAM135B (family with sequence similarity 135 member B)
- RETREG1 (reticulophagy regulator 1)
- RIN2 (Ras and Rab interactor 2)
- PLCH1 (phospholipase C eta 1)
